BRWD1-AS1
Homo sapiens, Enrichr library lncHUB lncRNA Co-Expression

Set type: genes whose expression correlates most with the named gene across public RNA-seq samples
Resource: https://amp.pharm.mssm.edu/lnchub/

Genes (100):
- ALMS1 (ALMS1 centrosome and basal body associated protein)
- ANKRD26 (ankyrin repeat domain 26)
- ANKRD36 (ankyrin repeat domain 36)
- ANKRD36B (ankyrin repeat domain 36B)
- ARID2 (AT-rich interaction domain 2)
- ASB18 (ankyrin repeat and SOCS box containing 18)
- ASH1L (ASH1 like histone lysine methyltransferase)
- BPTF (bromodomain PHD finger transcription factor)
- BRWD1 (bromodomain and WD repeat domain containing 1)
- C20orf144 (chromosome 20 open reading frame 144)
- C2orf92 (chromosome 2 open reading frame 92)
- CATSPER2 (cation channel sperm associated 2)
- CCDC30 (coiled-coil domain containing 30)
- CCDC66 (coiled-coil domain containing 66)
- CYLC2 (cylicin 2)
- DAOA (D-amino acid oxidase activator)
- DEFB118 (defensin beta 118)
- DKKL1 (dickkopf like acrosomal protein 1)
- DNAH14 (dynein axonemal heavy chain 14)
- DYRK1A (dual specificity tyrosine phosphorylation regulated kinase 1A)
- ELOA3P (elongin A3, pseudogene)
- FAM221B (family with sequence similarity 221 member B)
- FAM227A (family with sequence similarity 227 member A)
- GARIN6 (golgi associated RAB2 interactor family member 6)
- GATAD2B (GATA zinc finger domain containing 2B)
- GOLGA6B (golgin A6 family member B)
- GOLGA6C (golgin A6 family member C)
- GOLGA6D (golgin A6 family member D)
- GOLGA8F (golgin A8 family member F)
- GREB1L (GREB1 like retinoic acid receptor coactivator)
- GVQW3 (GVQW motif containing 3)
- KIAA1328 (KIAA1328)
- KIF27 (kinesin family member 27)
- LCA5L (lebercilin LCA5 like)
- LENEP (lens epithelial protein)
- MGA (MAX dimerization protein MGA)
- MTX3 (metaxin 3)
- NBPF19 (NBPF member 19)
- NFILZ (NFIL3 like basic leucine zipper)
- NOTCH2NLA (notch 2 N-terminal like A)
- OR2B3 (olfactory receptor family 2 subfamily B member 3)
- OR4K2 (olfactory receptor family 4 subfamily K member 2)
- OR5W2 (olfactory receptor family 5 subfamily W member 2)
- OR9Q1 (olfactory receptor family 9 subfamily Q member 1)
- PBX1 (PBX homeobox 1)
- POGZ (pogo transposable element derived with ZNF domain)
- POU2F1 (POU class 2 homeobox 1)
- PROP1 (PROP paired-like homeobox 1)
- PRSS37 (serine protease 37)
- RBBP6 (RB binding protein 6, ubiquitin ligase)
- RBM12B (RNA binding motif protein 12B)
- RCOR3 (REST corepressor 3)
- RPAP2 (RNA polymerase II associated protein 2)
- SLC35G3 (solute carrier family 35 member G3)
- SLC35G4 (solute carrier family 35 member G4)
- SLC35G5 (solute carrier family 35 member G5)
- SLX4IP (SLX4 interacting protein)
- SPATA3 (spermatogenesis associated 3)
- TAAR5 (trace amine associated receptor 5)
- TAS2R31 (taste 2 receptor member 31)
- TEX54 (testis expressed 54)
- TMEM225 (transmembrane protein 225)
- TRMT10B (tRNA methyltransferase 10B)
- TRPS1 (transcriptional repressor GATA binding 1)
- TTC3 (tetratricopeptide repeat domain 3)
- VPS13B (vacuolar protein sorting 13 homolog B)
- ZBED6 (zinc finger BED-type containing 6)
- ZBTB37 (zinc finger and BTB domain containing 37)
- ZMYM4 (zinc finger MYM-type containing 4)
- ZNF141 (zinc finger protein 141)
- ZNF236 (zinc finger protein 236)
- ZNF26 (zinc finger protein 26)
- ZNF286A (zinc finger protein 286A)
- ZNF33A (zinc finger protein 33A)
- ZNF37A (zinc finger protein 37A)
- ZNF397 (zinc finger protein 397)
- ZNF417 (zinc finger protein 417)
- ZNF418 (zinc finger protein 418)
- ZNF43 (zinc finger protein 43)
- ZNF445 (zinc finger protein 445)
- ZNF493 (zinc finger protein 493)
- ZNF519 (zinc finger protein 519)
- ZNF571 (zinc finger protein 571)
- ZNF587B (zinc finger protein 587B)
- ZNF594 (zinc finger protein 594)
- ZNF605 (zinc finger protein 605)
- ZNF606 (zinc finger protein 606)
- ZNF619 (zinc finger protein 619)
- ZNF625-ZNF20 (ZNF625-ZNF20 readthrough (NMD candidate))
- ZNF678 (zinc finger protein 678)
- ZNF717 (zinc finger protein 717)
- ZNF730 (zinc finger protein 730)
- ZNF736 (zinc finger protein 736)
- ZNF782 (zinc finger protein 782)
- ZNF793 (zinc finger protein 793)
- ZNF8 (zinc finger protein 8)
- ZNF814 (zinc finger protein 814)
- ZNF829 (zinc finger protein 829)
- ZNF891 (zinc finger protein 891)
- ZNF91 (zinc finger protein 91)
